Organism: Homo sapiens
Source: Enrichr library CellMarker Augmented 2021
Set type: marker genes of a cell type
Resource: http://biocc.hrbmu.edu.cn/CellMarker/

Genes (99):
- TGFBI (transforming growth factor beta induced)
- CLEC10A (C-type lectin domain containing 10A)
- ITM2B (integral membrane protein 2B)
- LYVE1 (lymphatic vessel endothelial hyaluronan receptor 1)
- CARD6 (caspase recruitment domain family member 6)
- CPQ (carboxypeptidase Q)
- CLEC1A (C-type lectin domain family 1 member A)
- ITGA5 (integrin subunit alpha 5)
- BMX (BMX non-receptor tyrosine kinase)
- CD93 (CD93 molecule)
- SLC31A2 (solute carrier family 31 member 2)
- LTF (lactotransferrin)
- LRRK2 (leucine rich repeat kinase 2)
- TMEM252 (transmembrane protein 252)
- FOLR3 (folate receptor gamma)
- PPP1R3B (protein phosphatase 1 regulatory subunit 3B)
- MAFB (MAF bZIP transcription factor B)
- HLX (H2.0 like homeobox)
- DYSF (dysferlin)
- TGFBR2 (transforming growth factor beta receptor 2)
- TNS1 (tensin 1)
- DAB2 (DAB adaptor protein 2)
- FCHO2 (FCH and mu domain containing endocytic adaptor 2)
- COL8A2 (collagen type VIII alpha 2 chain)
- KLF4 (KLF transcription factor 4)
- ACVRL1 (activin A receptor like type 1)
- AQP9 (aquaporin 9)
- SIRPA (signal regulatory protein alpha)
- TREM1 (triggering receptor expressed on myeloid cells 1)
- STEAP4 (STEAP4 metalloreductase)
- TNFRSF1A (TNF receptor superfamily member 1A)
- S100A9 (S100 calcium binding protein A9)
- CEACAM3 (CEA cell adhesion molecule 3)
- ACSL1 (acyl-CoA synthetase long chain family member 1)
- IL1RN (interleukin 1 receptor antagonist)
- KCTD12 (potassium channel tetramerization domain containing 12)
- ADAMTSL4 (ADAMTS like 4)
- LPCAT2 (lysophosphatidylcholine acyltransferase 2)
- RNF144B (ring finger protein 144B)
- IFITM3 (interferon induced transmembrane protein 3)
- FOSL2 (FOS like 2, AP-1 transcription factor subunit)
- ARHGAP24 (Rho GTPase activating protein 24)
- FPR1 (formyl peptide receptor 1)
- FCGR3B (Fc gamma receptor IIIb)
- CD68 (CD68 molecule)
- ADM (adrenomedullin)
- TNFRSF10C (TNF receptor superfamily member 10c)
- HCAR2 (hydroxycarboxylic acid receptor 2)
- IRAK3 (interleukin 1 receptor associated kinase 3)
- TLR8 (toll like receptor 8)
- PTGS1 (prostaglandin-endoperoxide synthase 1)
- CD36 (CD36 molecule (CD36 blood group))
- NUMB (NUMB endocytic adaptor protein)
- SERPING1 (serpin family G member 1)
- CD1D (CD1d molecule)
- TLR2 (toll like receptor 2)
- IL13RA1 (interleukin 13 receptor subunit alpha 1)
- MME (membrane metalloendopeptidase)
- CD14 (CD14 molecule)
- PLBD1 (phospholipase B domain containing 1)
- CXCR1 (C-X-C motif chemokine receptor 1)
- ADGRE3 (adhesion G protein-coupled receptor E3)
- CEBPD (CCAAT enhancer binding protein delta)
- PLAC9 (placenta associated 9)
- SLC22A4 (solute carrier family 22 member 4)
- S100A8 (S100 calcium binding protein A8)
- PLVAP (plasmalemma vesicle associated protein)
- FCGRT (Fc gamma receptor and transporter)
- SECTM1 (secreted and transmembrane 1)
- LTBR (lymphotoxin beta receptor)
- S100A12 (S100 calcium binding protein A12)
- CDA (cytidine deaminase)
- THBD (thrombomodulin)
- STAB1 (stabilin 1)
- IGFBP7 (insulin like growth factor binding protein 7)
- SIRPB2 (signal regulatory protein beta 2)
- NAMPT (nicotinamide phosphoribosyltransferase)
- BCL6 (BCL6 transcription repressor)
- CPPED1 (calcineurin like phosphoesterase domain containing 1)
- CD302 (CD302 molecule)
- IL1B (interleukin 1 beta)
- ANPEP (alanyl aminopeptidase, membrane)
- PTGS2 (prostaglandin-endoperoxide synthase 2)
- TLR4 (toll like receptor 4)
- IL1R1 (interleukin 1 receptor type 1)
- ADCY4 (adenylate cyclase 4)
- RAB32 (RAB32, member RAS oncogene family)
- BST1 (bone marrow stromal cell antigen 1)
- FPR2 (formyl peptide receptor 2)
- CXCL1 (C-X-C motif chemokine ligand 1)
- LTBP2 (latent transforming growth factor beta binding protein 2)
- RIN2 (Ras and Rab interactor 2)
- CPA3 (carboxypeptidase A3)
- TNFAIP2 (TNF alpha induced protein 2)
- PID1 (phosphotyrosine interaction domain containing 1)
- CSTA (cystatin A)
- CRISPLD2 (cysteine rich secretory protein LCCL domain containing 2)
- SMPDL3A (sphingomyelin phosphodiesterase acid like 3A)
- TNFAIP6 (TNF alpha induced protein 6)

Set: Adipose-derived Stromal cell:Subcutaneous Adipose Tissue
